Organism: Homo sapiens
Source: TransmiR v3, ChIP-seq

Level 1: binding at a predicted promoter (13):
- hsa-mir-10396a
- hsa-mir-6724-4
- hsa-mir-10401
- hsa-mir-6724-1
- hsa-mir-1302-10
- hsa-mir-12136
- hsa-mir-3648-2
- hsa-mir-10396b
- hsa-mir-6724-2
- hsa-mir-6859-2
- hsa-mir-3648-1
- hsa-mir-1302-3
- hsa-mir-6724-3

Level 2: binding at a promoter supported by high-throughput data (1):
hsa-mir-6859-3

Transcription factor: METTL3 (methyltransferase 3, N6-adenosine-methyltransferase complex catalytic subunit)
